positive regulation of G0 to G1 transition
Xenopus tropicalis, Gene Ontology annotations

A cell cycle process that activates or increases the rate or extent of the transition from the G0 quiescent state to the G1 phase.

Identifier: GO:0070318
Parent terms: is a regulation of G0 to G1 transition; is a positive regulation of cell cycle process
Regulates: positively regulates G0 to G1 transition
Aspect: biological process
Evidence codes: IEA electronic annotation

Genes annotated directly (1):
- rrm1 (ribonucleotide reductase M1): acts upstream of or within, IEA
